DNA ligase activity
Candida tropicalis MYA-3404, Gene Ontology annotations

Catalysis of the formation of a phosphodiester bond between the 3'-hydroxyl group at the end of one DNA chain and the 5'-phosphate group at the end of another. This reaction requires an energy source such as ATP or NAD+.

Identifier: GO:0003909
Parent terms: is a ligase activity, forming phosphoric ester bonds; is a catalytic activity, acting on DNA
Child terms with annotated genes: DNA ligase (ATP) activity (2)
Aspect: molecular function
Evidence codes: IEA electronic annotation

Genes annotated directly (2):
- CTRG_02631 (DNA ligase (ATP)): enables, IEA
- LIG4 (DNA ligase (ATP)): enables, IEA
